GO term: RNA polymerase III complex
Species: Saccharomyces cerevisiae S288C
Database: Gene Ontology annotations
Description: RNA polymerase III, one of three nuclear DNA-directed RNA polymerases found in all eukaryotes, is a multisubunit complex; typically it produces 5S rRNA, tRNAs and some of the small nuclear RNAs. Two large subunits comprise the most conserved portion including the catalytic site and share similarity with other eukaryotic and bacterial multisubunit RNA polymerases. The remainder of the complex is composed of smaller subunits (generally ten or more), some of which are also found in RNA polymerase I and others of which are also found in RNA polymerases I and II. Although the core is competent to mediate ribonucleic acid synthesis, it requires additional factors to select the appropriate template.
Identifier: GO:0005666
Synonyms: DNA-directed RNA polymerase III complex
Parent terms: is a DNA-directed RNA polymerase complex; is a nuclear protein-containing complex
Aspect: cellular component
Evidence codes: IBA biological aspect of ancestor; IDA direct assay; IEA electronic annotation; IPI physical interaction

Genes annotated directly (17):
- RPC31 (DNA-directed RNA polymerase III subunit C31): part of, IDA PMID:10611227; IPI PMID:26605533; IDA PMID:3905793; IBA
- RPB5 (DNA-directed RNA polymerase core subunit RPB5): part of, IDA PMID:10611227; IPI PMID:26605533; IDA PMID:3905793; IBA; 1 more
- RPC53 (DNA-directed RNA polymerase III subunit C53): part of, IDA PMID:10611227; IPI PMID:26605533; IDA PMID:3905793; IEA; 1 more
- RPC25 (DNA-directed RNA polymerase III subunit RPC25): part of, IDA PMID:10611227; IPI PMID:26605533; IDA PMID:3905793; IBA; 1 more
- RPC34 (DNA-directed RNA polymerase III subunit C34): part of, IDA PMID:10611227; IPI PMID:26605533; IDA PMID:3905793; IEA; 1 more
- RPB8 (DNA-directed RNA polymerase core subunit RPB8): part of, IDA PMID:10611227; IPI PMID:26605533; IDA PMID:3905793; IBA
- RPO26 (DNA-directed RNA polymerase core subunit RPO26): part of, IDA PMID:10611227; IPI PMID:26605533; IDA PMID:3905793; IBA; 1 more
- RPO31 (DNA-directed RNA polymerase III core subunit RPO31): part of, IDA PMID:10611227; IPI PMID:26605533; IDA PMID:3905793; IBA
- RPC19 (DNA-directed RNA polymerase core subunit RPC19): part of, IDA PMID:10611227; IPI PMID:26605533; IDA PMID:3905793; IBA
- RPC40 (DNA-directed RNA polymerase core subunit RPC40): part of, IDA PMID:10611227; IPI PMID:26605533; IDA PMID:3905793; IBA; 1 more
- RPB10 (DNA-directed RNA polymerase core subunit RPB10): part of, IDA PMID:10611227; IDA PMID:1748681; IPI PMID:26605533; IDA PMID:3905793; 2 more
- RET1 (DNA-directed RNA polymerase III core subunit RET1): part of, IDA PMID:10611227; IPI PMID:26605533; IDA PMID:3905793; IBA
- RPC17 (DNA-directed RNA polymerase III subunit RPC17): part of, IDA PMID:10611227; IPI PMID:26605533; IDA PMID:3905793; IEA; 1 more
- RPC10 (DNA-directed RNA polymerase core subunit RPC10): part of, IDA PMID:10611227; IDA PMID:1748681; IPI PMID:26605533; IDA PMID:3905793; 1 more
- RPC82 (DNA-directed RNA polymerase III subunit C82): part of, IDA PMID:10611227; IPI PMID:26605533; IDA PMID:3905793; IEA; 1 more
- RPC37 (DNA-directed RNA polymerase III subunit C37): part of, IDA PMID:10611227; IPI PMID:26605533; IDA PMID:3905793
- RPC11 (DNA-directed RNA polymerase III core subunit RPC11): part of, IDA PMID:10611227; IPI PMID:26605533; IDA PMID:3905793; IDA PMID:9869639; 2 more
